# WP155 Adipogenesis

Organism: Rattus norvegicus
Source: miEAA, miRWalk Pathways mature

microRNAs (16):
rno-miR-1-3p, rno-miR-124-3p, rno-miR-133a-3p, rno-miR-133b-3p, rno-miR-144-3p, rno-miR-145-5p, rno-miR-18a-5p, rno-miR-206-3p, rno-miR-208a-3p, rno-miR-23b-3p, rno-miR-27a-3p, rno-miR-27b-3p, rno-miR-290, rno-miR-31a-5p, rno-miR-320-3p, rno-miR-494-3p
